GO term: DNA-templated transcription elongation
Species: Canis lupus familiaris
Database: Gene Ontology annotations
Description: The extension of an RNA molecule after transcription initiation and promoter clearance at a DNA-dependent RNA polymerase promoter by the addition of ribonucleotides catalyzed by an RNA polymerase.
Identifier: GO:0006354
Synonyms: DNA-dependent transcription, elongation; DNA-templated transcription, elongation; transcription elongation, DNA-dependent; transcriptional elongation, DNA-dependent
Parent terms: is a RNA biosynthetic process; part of DNA-templated transcription
Child terms with annotated genes: maintenance of transcriptional fidelity during transcription elongation (1); transcription elongation by RNA polymerase I (8); transcription elongation by RNA polymerase II (48); transcription elongation by mitochondrial RNA polymerase (1)
Aspect: biological process
Evidence codes: IBA biological aspect of ancestor; IEA electronic annotation

Genes annotated directly (4):
- AFF1 (ALF transcription elongation factor 1): involved in, IBA
- AFF4 (ALF transcription elongation factor 4): involved in, IBA
- POLR3B (RNA polymerase III subunit B): involved in, IBA
- SUPT5H (SPT5 homolog, DSIF elongation factor subunit): involved in, IEA

Further genes annotated to more specific terms (53):
A0A8I3MZ12, A0A8I3N2M5, ASF1A, BRD2, CDC73, CDK9, CTR9, EAF1, EAF2, ELL, ELL2, ELL3, ELOB, ELOF1, ENY2, EPOP, GLYR1, GTF2F1, GTF2F2, IWS1, LEO1, LOC100688271, LOC102152097, MYZAP, OPRL1,
PAF1, PBRM1, PCID2, POLR1A, POLR1B, POLR1C, POLR1F, POLR1G, POLR2E, POLR2G, POLR2H, POLR2I, POLR2L, RAD54L2, RPL11, RTF1, SART3, SETD2, SSRP1, SUPT16H, SUPT4H1, SUPT6H, TCEA1, TCEA3, TCEANC,
TCEANC2, TEFM, USP15
